Disease: autosomal recessive nonsyndromic deafness 112
Species: Saccharomyces cerevisiae S288C
Database: Alliance of Genome Resources disease annotations
Description: An autosomal recessive nonsyndromic deafness characterized by postlingual progressive sensorineural hearing impairment that has material basis in homozygous or compound heterozygous mutation in the BDP1 gene on chromosome 5q13.2.
Identifier: DOID:0111637
Synonyms: autosomal recessive deafness 112; BDP1-RELATED CONDITION; DFNB112; HEARING LOSS, AUTOSOMAL RECESSIVE 112
Parent terms: is a autosomal recessive nonsyndromic deafness
Evidence codes: IEA electronic annotation

Associated genes (1):
- BDP1 (transcription factor TFIIIB subunit BDP1): implicated via orthology, IEA based on BDP1 (Hsa)
